Organism: Mus musculus
Source: Alliance of Genome Resources disease annotations
Evidence codes: IEA electronic annotation

Associated genes (1):
- Macf1 (microtubule-actin crosslinking factor 1): implicated via orthology, IEA based on MACF1 (Hsa)

Disease: lissencephaly 9 with complex brainstem malformation
A lissencephaly characterized by global developmental delay, impaired intellectual development with poor or absent speech, pachygyria, lissencephaly, and malformation of the brainstem that has material basis in heterozygous mutation in the MACF1 gene on chromosome 1p34.3.
Identifier: DOID:0112228
Synonyms: LIS9; lissencephaly 9; lissencephaly with brainstem hypoplasia; lissencephaly with decussation defect; posterior-predominant lissencephaly-broad flat pons and medulla-midline crossing defects syndrome; spectraplakinopathy type I
Parent terms: is a lissencephaly; is a autosomal dominant disease
